Organism: Macaca mulatta
Source: Gene Ontology annotations
Aspect: molecular function
Evidence codes: EXP inferred from experiment; IBA biological aspect of ancestor; IEA electronic annotation; ISS sequence or structural similarity

Genes annotated directly (5):
- FMO2 (flavin containing dimethylaniline monoxygenase 2): enables, EXP PMID:11302936; IBA; IEA
- FMO5 (flavin containing dimethylaniline monoxygenase 5): enables, IBA; IEA
- FMO4 (flavin containing dimethylaniline monoxygenase 4): enables, IBA; IEA
- FMO3 (flavin containing dimethylaniline monoxygenase 3): enables, IEA; IBA; ISS
- FMO1 (flavin containing dimethylaniline monoxygenase 1): enables, IEA; IBA

GO term: N,N-dimethylaniline monooxygenase activity
Catalysis of the reaction: N,N-dimethylaniline + NADPH + H+ + O2 = N,N-dimethylaniline N-oxide + NADP+ + H2O.
Identifier: GO:0004499
Synonyms: dimethylaniline monooxygenase (N-oxide-forming) activity; methylphenyltetrahydropyridine N-monooxygenase activity
Parent terms: is a oxidoreductase activity, acting on paired donors, with incorporation or reduction of molecular oxygen, NAD(P)H as one donor, and incorporation of one atom of oxygen
